Organism: Homo sapiens
Source: DoRothEA
Confidence scale: A (highest, curated) to E (lowest, predicted from motifs or co-expression)

Confidence C, negative mode of regulation (1):
- IL4 (interleukin 4)

Confidence C, positive mode of regulation (76):
ADD3, AKNA, ANK3, ARHGAP25, AUTS2, BRD10, CCDC88C, CD226, CHN2, CIITA, CLMN, CRTAM, CXCR3, CXCR4, CYTH1, CYTIP, DENND3, DOCK10, DOCK2, EBF1, EGR2, ERN1, EVL, FYN, GALNT10,
GAS7, GATA3, GFI1, GRAMD1B, GRAP2, HIVEP1, IFNG, IKZF1, IKZF3, IL10RA, IL12RB2, IL1R1, IL21R, INPP5D, IRF4, ITK, KDM2B, KLHL6, KSR1, LRIG1, MTSS1, NLRC5, PAH, PARP15, PDE4D,
PLAC8, PLEC, PRKCQ, PRLR, PSTPIP1, RAB27A, RAC2, RASGRP1, RASSF5, RGS3, RHOH, RREB1, SEMA4D, SEPTIN9, SH3BP5, SLAMF7, SMYD3, STK17B, SYNE2, TBC1D14, TCF7, TIAM1, TMC6, TMEM131, TNFRSF8,
TOX2

Transcription factor: TBX21 (T-box transcription factor 21)
